Organism: Rattus norvegicus
Source: Rat Genome Database disease ontology annotations
Evidence codes: ISO sequence orthology

Genes annotated directly (19):
- Acvr1 (activin A receptor type 1): ISO from ClinVar PMID:19085907
- Cdh23 (cadherin-related 23): ISO from ClinVar PMID:18429043
- Col2a1 (collagen type II alpha 1 chain): ISO from ClinVar PMID:15895462
- Crebbp (CREB binding lysine acetyltransferase): ISO from ClinVar PMID:18414213
- Dhcr7 (7-dehydrocholesterol reductase): ISO from ClinVar PMID:12949967
- Ecel1 (endothelin converting enzyme-like 1): ISO from ClinVar PMID:25741868
- Eftud2 (elongation factor Tu GTP binding domain containing 2): ISO from ClinVar
- Ep300 (EP300 lysine acetyltransferase): ISO from ClinVar PMID:25741868
- Klhl7 (kelch-like family member 7): ISO from ClinVar PMID:25741868
- Kmt2a (lysine methyltransferase 2A): ISO from ClinVar PMID:25741868
- Lrp4 (LDL receptor related protein 4): ISO from ClinVar PMID:25741868
- Phactr1 (phosphatase and actin regulator 1): ISO from ClinVar PMID:25741868
- Ptpn11 (protein tyrosine phosphatase, non-receptor type 11): ISO from ClinVar PMID:11992261
- Setd5 (SET domain containing 5): ISO from ClinVar
- Sin3a (SIN3 transcription regulator family member A): ISO from ClinVar PMID:25741868
- Slc30a9 (solute carrier family 30 member 9): ISO from ClinVar PMID:25741868
- Trio (trio Rho guanine nucleotide exchange factor): ISO from ClinVar PMID:25741868
- Trrap (transformation/transcription domain-associated protein): ISO from ClinVar PMID:25741868
- Zbtb20 (zinc finger and BTB domain containing 20): ISO from ClinVar

Disease: Thumb Deformity
Identifier: DOID:9003748
Synonyms: thumb absent or hypoplastic; thumb hypoplastic
Parent terms: is a Hand Deformities
